microRNA set: GO0009968 negative regulation of signal transduction
Species: Mus musculus
Database: miEAA, miRWalk GO mature

microRNAs (27):
- mmu-miR-483-5p
- mmu-miR-190a-5p
- mmu-miR-181a-5p
- mmu-miR-124-3p
- mmu-miR-340-5p
- mmu-miR-221-3p
- mmu-miR-223-3p
- mmu-miR-107-3p
- mmu-miR-301b-3p
- mmu-miR-149-5p
- mmu-miR-19b-3p
- mmu-miR-541-5p
- mmu-miR-297a-5p
- mmu-miR-425-5p
- mmu-miR-103-3p
- mmu-miR-17-5p
- mmu-miR-122-5p
- mmu-mir-483
- mmu-miR-136-5p
- mmu-miR-7b-5p
- mmu-miR-9-5p
- mmu-miR-30e-5p
- mmu-miR-758-3p
- mmu-miR-206-3p
- mmu-miR-362-5p
- mmu-miR-155-5p
- mmu-miR-26a-5p
